Gene list: RMDVR(WBbt:0005029)
Species: Caenorhabditis elegans
Database: WormEnrichr library Anatomic Associations WormBase 2018
Set type: genes associated with an anatomical structure

Genes (31):
- acc-1 (Acetylcholine-gated chloride channel subunit acc-1;Ligand-gated ion channel 50)
- ace-3 (Carboxylic ester hydrolase)
- ace-4 (Carboxylic ester hydrolase)
- add-1 (Adducin-related protein 1;Class II aldolase/adducin N-terminal domain-containing protein)
- cam-1 (Tyrosine-protein kinase receptor cam-1)
- cho-1 (High-affinity choline transporter 1)
- csk-1 (Serine-threonine/tyrosine-protein kinase catalytic domain-containing protein;Tyrosine-protein kinase csk-1)
- dop-6 (G-protein coupled receptors family 1 profile domain-containing protein)
- egl-4 (cGMP-dependent protein kinase;cGMP-dependent protein kinase egl-4)
- glr-1 (Glutamate receptor 1)
- glr-2 (Glutamate receptor 2)
- grk-2 (G protein-coupled receptor kinase 2)
- magi-1 (Guanylate kinase;Membrane-associated guanylate kinase, WW and PDZ domain-containing protein 2;PDZ domain-containing protein)
- mgl-1 (G-protein coupled receptors family 3 profile domain-containing protein;putative metabotropic glutamate receptor mgl-1)
- mpz-1 (PDZ domain-containing protein)
- msi-1 (RNA-binding protein Musashi homolog 1)
- nkat-1 (Aminotransferase class I/classII large domain-containing protein)
- pxf-1 (Rap guanine nucleotide exchange factor;Rap guanine nucleotide exchange factor 2)
- qui-1 (Protein qui-1)
- rig-1 (neuRonal IGCAM)
- rig-5 (Ig-like domain-containing protein)
- rig-6 (Contactin rig-6)
- ser-1 (G-protein coupled receptors family 1 profile domain-containing protein)
- src-1 (Tyrosine protein-kinase src-1)
- tax-6 (Serine/threonine-protein phosphatase 2B catalytic subunit)
- unc-17 (Vesicular acetylcholine transporter unc-17)
- unc-42 (Homeobox protein unc-42)
- unc-46 (Lysosome-associated membrane glycoprotein 5)
- unc-7 (Innexin;Innexin unc-7)
- vem-1 (Protein vem-1)
- wrk-1 (Ig-like domain-containing protein)
